# bulbus cordis caudal half endocardial lining

Organism: Mus musculus
Source: Alliance of Genome Resources curated wild-type expression
Aspect: anatomical structure

Genes expressed here (3):
- Hand2 (heart and neural crest derivatives expressed 2): (TS15, RNA in situ) PMID:10393122
- Aplnr (apelin receptor): (TS15, RNA in situ) PMID:10473142
- Tmsb4x (thymosin, beta 4, X chromosome): (TS16, RNA in situ) PMID:14516662

Identifier: EMAPA:16694
Parent terms: part of bulbus cordis caudal half; part of bulbus cordis endocardial lining
